# glucocorticoid catabolic process

Organism: Bos taurus
Source: Gene Ontology annotations
Aspect: biological process
Evidence codes: IEA electronic annotation

The chemical reactions and pathways resulting in the breakdown of glucocorticoids, hormonal C21 corticosteroids synthesized from cholesterol.

Genes annotated directly (2):
- HSD11B1 (hydroxysteroid 11-beta dehydrogenase 1): involved in, IEA
- YWHAH (tyrosine 3-monooxygenase/tryptophan 5-monooxygenase activation protein eta): involved in, IEA

Identifier: GO:0006713
Synonyms: glucocorticoid breakdown; glucocorticoid catabolism; glucocorticoid degradation
Parent terms: is a steroid catabolic process; is a glucocorticoid metabolic process
